RISC complex
Drosophila melanogaster, Gene Ontology annotations

A ribonucleoprotein complex that contains members of the Argonaute family of proteins, small interfering RNAs (siRNAs) or microRNAs (miRNAs), and miRNA or siRNA-complementary mRNAs, in addition to a number of accessory factors. The RISC complex is involved in posttranscriptional repression of gene expression through downregulation of translation or induction of mRNA degradation.

Identifier: GO:0016442
Synonyms: RNA-induced silencing complex
Parent terms: is a RNAi effector complex
Aspect: cellular component
Evidence codes: IBA biological aspect of ancestor; IDA direct assay; IEA electronic annotation; IPI physical interaction; ISS sequence or structural similarity; NAS non-traceable author statement; TAS traceable author statement

Genes annotated directly (13):
- AGO1 (Argonaute-1): part of, IDA PMID:16287716; NAS PMID:16815998; IPI with gw PMID:19451544; IDA PMID:25280104; 2 more
- AGO2 (Argonaute 2): part of, IDA PMID:11498593; TAS PMID:12368260; TAS PMID:12368261; IDA PMID:14508492; 5 more
- bel (belle): part of, IDA PMID:16531407
- blanks (blanks): part of, IBA
- Dcr-1 (Dicer-1): part of, ISS
- Dcr-2 (Dicer-2): part of, IDA PMID:15066284; IDA PMID:19661431
- DIP1 (DISCO Interacting Protein 1): part of, IBA
- Fmr1 (Fragile X messenger ribonucleoprotein 1): part of, IPI with AGO2 PMID:12368260; IDA PMID:14508492
- gw (gawky): part of, NAS PMID:16815998; IPI with AGO1 PMID:19451544
- loqs (loquacious): part of, IBA
- r2d2 (r2d2): part of, IDA PMID:19661431; IBA
- Tudor-SN (Tudor staphylococcal nuclease): part of, IDA PMID:14508492
- vig (vasa intronic gene): part of, IPI with AGO2 PMID:12368260; IDA PMID:14508492

Genes annotated directly: part of, IEA (81):
- asRNA:CR46194 (antisense RNA:CR46194)
- lncRNA:CR43626 (long non-coding RNA:CR43626)
- lncRNA:CR43651 (long non-coding RNA:CR43651)
- lncRNA:CR44206 (long non-coding RNA:CR44206)
- lncRNA:CR44504 (long non-coding RNA:CR44504)
- lncRNA:CR45345 (long non-coding RNA:CR45345)
- lncRNA:CR45361 (long non-coding RNA:CR45361)
- lncRNA:CR45916 (long non-coding RNA:CR45916)
- lncRNA:CR45918 (long non-coding RNA:CR45918)
- lncRNA:CR45919 (long non-coding RNA:CR45919)
- lncRNA:CR45920 (long non-coding RNA:CR45920)
- lncRNA:CR46004 (long non-coding RNA:CR46004)
- lncRNA:let7C (let-7 Complex)
- mir-1 (mir-1 stem loop)
- mir-10 (mir-10 stem loop)
- mir-100 (mir-100 stem loop)
- mir-1017 (mir-1017 stem loop)
- mir-11 (mir-11 stem loop)
- mir-124 (mir-124 stem loop)
- mir-125 (mir-125 stem loop)
- mir-133 (mir-133 stem loop)
- mir-13a (mir-13a stem loop)
- mir-13b-1 (mir-13b-1 stem loop)
- mir-13b-2 (mir-13b-2 stem loop)
- mir-14 (mir-14 stem loop)
- mir-184 (mir-184 stem loop)
- mir-190 (mir-190 stem loop)
- mir-210 (mir-210 stem loop)
- mir-219 (mir-219 stem loop)
- mir-2494 (mir-2494 stem loop)
- mir-274 (mir-274 stem loop)
- mir-276a (mir-276a stem loop)
- mir-276b (mir-276b stem loop)
- mir-277 (mir-277 stem loop)
- mir-280 (mir-280 stem loop)
- mir-281-1 (mir-281-1 stem loop)
- mir-281-2 (mir-281-2 stem loop)
- mir-282 (mir-282 stem loop)
- mir-284 (mir-284 stem loop)
- mir-285 (mir-285 stem loop)
- mir-287 (mir-287 stem loop)
- mir-288 (mir-288 stem loop)
- mir-289 (mir-289 stem loop)
- mir-2a-1 (mir-2a-1 stem loop)
- mir-2a-2 (mir-2a-2 stem loop)
- mir-2b-1 (mir-2b-1 stem loop)
- mir-2b-2 (mir-2b-2 stem loop)
- mir-2c (mir-2c stem loop)
- mir-304 (mir-304 stem loop)
- mir-305 (mir-305 stem loop)
- mir-306 (mir-306 stem loop)
- mir-314 (mir-314 stem loop)
- mir-316 (mir-316 stem loop)
- mir-317 (mir-317 stem loop)
- mir-318 (mir-318 stem loop)
- mir-33 (mir-33 stem loop)
- mir-375 (mir-375 stem loop)
- mir-5 (mir-5 stem loop)
- mir-6-1 (mir-6-1 stem loop)
- mir-6-2 (mir-6-2 stem loop)
- mir-6-3 (mir-6-3 stem loop)
- mir-7 (mir-7 stem loop)
- mir-79 (mir-79 stem loop)
- mir-8 (mir-8 stem loop)
- mir-927 (mir-927 stem loop)
- mir-929 (mir-929 stem loop)
- mir-932 (mir-932 stem loop)
- mir-965 (mir-965 stem loop)
- mir-969 (mir-969 stem loop)
- mir-981 (mir-981 stem loop)
- mir-983-1 (mir-983-1 stem loop)
- mir-983-2 (mir-983-2 stem loop)
- mir-987 (mir-987 stem loop)
- mir-988 (mir-988 stem loop)
- mir-993 (mir-993 stem loop)
- mir-995 (mir-995 stem loop)
- mir-999 (mir-999 stem loop)
- mir-9a (mir-9a stem loop)
- mir-9b (mir-9b stem loop)
- mir-iab-8 (mir-iab-8 stem loop)
- mir-let7 (let-7)
